# Acid sensing ion channel subunits (ASIC)

Organism: Homo sapiens
Source: HGNC gene groups

Acid-Sensing Ion Channels (ASICs) are neuronal voltage-insensitive cationic channels activated by extracellular protons. ASIC proteins are a subfamily of the ENaC/Deg superfamily of ion channels. To date five proteins of the ASIC family have been identified that arise from four genes, ASIC1, ASIC2, ASIC3, and ASIC4. ASIC1a, 1b and 2a, 2b are splice variants. ASICs are trimeric and can be made up of different combinations of subunits. ASIC2b is non functional on its own but modulates channel activity when participating in heteromultimers. ASIC4 has no known function. All ASICs are expressed in the peripheral nervous system while ASIC1a, 2a, 2b and 4 are expressed in the central nervous system. ASICs are Na+ permeable with ASIC1a showing low Ca++ permeability.

Members (5):
- ASIC3 (acid sensing ion channel subunit 3)
- ASIC5 (acid sensing ion channel subunit family member 5)
- ASIC2 (acid sensing ion channel subunit 2)
- ASIC1 (acid sensing ion channel subunit 1)
- ASIC4 (acid sensing ion channel subunit family member 4)

Identifier: HGNC group 290
Parent terms: subgroup of Sodium channels; subgroup of Ligand gated ion channels
